positive regulation of fructose 1,6-bisphosphate metabolic process
Homo sapiens, Gene Ontology annotations

Any process that increases the rate, frequency or extent of fructose 1,6-bisphosphate metabolism. Fructose 1,6-bisphosphate metabolism is the chemical reactions and pathways involving fructose 1,6-bisphosphate, also known as FBP. The D enantiomer is a metabolic intermediate in glycolysis and gluconeogenesis.

Identifier: GO:0060552
Parent terms: is a positive regulation of phosphorus metabolic process
Regulates: positively regulates fructose 1,6-bisphosphate metabolic process
Aspect: biological process
Evidence codes: IDA direct assay

Genes annotated directly (1):
- IFNG (interferon gamma): involved in, IDA PMID:9282826
